Pericyte, Epithelium
Homo sapiens, CellMarker 2.0

Cell Ontology: CL:0000669
Papers: Spatiotemporal analysis of human intestinal development at single-cell resolution. Cell 2021 (PMID 33406409)
Tissue: Epithelium
Condition: normal

Marker genes (22):
- ACTA2 (actin alpha 2, smooth muscle): experiment (PMID 33406409)
- ADIRF (adipogenesis regulatory factor): experiment (PMID 33406409)
- BMPER (BMP binding endothelial regulator): experiment (PMID 33406409)
- CEBPD (CCAAT enhancer binding protein delta): experiment (PMID 33406409)
- CENPF (centromere protein F): experiment (PMID 33406409)
- CYGB (cytoglobin): experiment (PMID 33406409)
- EBF2 (EBF transcription factor 2): experiment (PMID 33406409)
- GINS2 (GINS complex subunit 2): experiment (PMID 33406409)
- GPAT2 (glycerol-3-phosphate acyltransferase 2, mitochondrial): experiment (PMID 33406409)
- MBP (myelin basic protein): experiment (PMID 33406409)
- MKI67 (marker of proliferation Ki-67): experiment (PMID 33406409)
- MYH11 (myosin heavy chain 11): experiment (PMID 33406409)
- NFKBIA (NFKB inhibitor alpha): experiment (PMID 33406409)
- PCLAF (PCNA clamp associated factor): experiment (PMID 33406409)
- PROCR (protein C receptor): experiment (PMID 33406409)
- SPON2 (spondin 2): experiment (PMID 33406409)
- TESC (tescalcin): experiment (PMID 33406409)
- THBS1 (thrombospondin 1): experiment (PMID 33406409)
- THBS4 (thrombospondin 4): experiment (PMID 33406409)
- TOP2A (DNA topoisomerase II alpha): experiment (PMID 33406409)
- TYMS (thymidylate synthetase): experiment (PMID 33406409)
- WNT6 (Wnt family member 6): experiment (PMID 33406409)
